# bone marrow disease

Organism: Homo sapiens
Source: Rat Genome Database disease ontology annotations
Further genes annotated only to more specific terms: 475
Evidence codes: EXP inferred from experiment; IAGP association of genotype and phenotype; ISO sequence orthology

A hematopoietic system disease that is located in the bone marrow.

Genes annotated directly (21):
- SAMD9 (sterile alpha motif domain containing 9): IAGP from ClinVar
- ERCC6L2 (ERCC excision repair 6 like 2): IAGP from ClinVar PMID:25741868
- KRAS (KRas proto-oncogene, GTPase): IAGP from ClinVar PMID:20147967
- NQO2 (N-ribosyldihydronicotinamide:quinone dehydrogenase 2): EXP from CTD PMID:12351651
- DNMT3A (DNA methyltransferase 3 alpha): ISO PMID:25416277
- NUF2 (NUF2 component of NDC80 kinetochore complex): IAGP from ClinVar
- DKC1 (dyskerin pseudouridine synthase 1): IAGP from ClinVar
- SRP72 (signal recognition particle 72): IAGP from ClinVar PMID:25741868
- F10 (coagulation factor X): IAGP from ClinVar PMID:12028042
- ITGB2 (integrin subunit beta 2): IAGP from ClinVar PMID:10886250; IAGP from ClinVar PMID:1346132
- ZCCHC8 (zinc finger CCHC-type containing 8): IAGP from ClinVar PMID:25741868
- GSTP1 (glutathione S-transferase pi 1): susceptibility, IAGP PMID:16995867
- TERT (telomerase reverse transcriptase): IAGP from ClinVar PMID:17785587; IAGP from ClinVar PMID:25741868
- POT1 (protection of telomeres 1): IAGP from ClinVar PMID:25741868
- ABCC12 (ATP binding cassette subfamily C member 12): EXP from CTD PMID:18466103
- TTR (transthyretin): IAGP from ClinVar PMID:10211412
- MPL (MPL proto-oncogene, thrombopoietin receptor): IAGP from ClinVar PMID:14764528
- FANCA (FA complementation group A): IAGP from ClinVar PMID:15643609
- DDX41 (DEAD-box helicase 41): IAGP from ClinVar PMID:25741868
- TINF2 (TERF1 interacting nuclear factor 2): EXP from CTD PMID:18252230
- POLA1 (DNA polymerase alpha 1, catalytic subunit): IAGP from ClinVar PMID:25741868

Identifier: DOID:4961
Synonyms: bone marrow diseases; bone marrow disorder
Parent terms: is a hematopoietic system disease
Child terms with annotated genes: myelodysplastic/myeloproliferative neoplasm (28); polycythemia (34); Bone Marrow Neoplasms (362); Bone Marrow Failure Disorders (164); Shwachman-Diamond Syndrome 2 (1); MIRAGE Syndrome (1)
